FYPO:0010062
Schizosaccharomyces pombe, PomBase single-locus phenotype annotations

Identifier: FYPO:0010062

Genes whose perturbation gives this phenotype (1):
- rgs1 (G-protein-signaling regulator Rgs1): rgs1delta (deletion, microscopy) PMID:27798845
